regulation of skeletal muscle satellite cell proliferation
Xenopus tropicalis, Gene Ontology annotations

Any process that modulates the frequency, rate or extent of skeletal muscle satellite cell proliferation.

Identifier: GO:0014842
Parent terms: is a regulation of skeletal muscle cell proliferation
Regulates: regulates skeletal muscle satellite cell proliferation
Child terms with annotated genes: negative regulation of skeletal muscle satellite cell proliferation (1)
Aspect: biological process
Evidence codes: IBA biological aspect of ancestor

Genes annotated directly (1):
- ppard (peroxisome proliferator activated receptor delta): involved in, IBA

Further genes annotated to more specific terms (1):
akirin1
